Compound: WAY-331862
Species: Homo sapiens
Database: Probes & Drugs

Targets (6):
- LEF: biochemical pActivity 4.9
- ALDH1A1 (aldehyde dehydrogenase 1 family member A1): biochemical pActivity 5.15
- MAPK1 (mitogen-activated protein kinase 1): biochemical pActivity 4.6
- TP53 (tumor protein p53): biochemical pActivity 4.5
- MAPT (microtubule associated protein tau): biochemical pActivity 4.65
- TGR: biochemical pActivity 4.3
